Organism: Danio rerio
Source: ZFIN single-gene phenotypes, by affected structure or process
Aspect: biological process

Genes whose perturbation gives this phenotype (2):
- akt2 (AKT serine/threonine kinase 2): (process quality) akt2<ihb505/ihb505> ZDB-PUB-170131-5; (process quality) akt2<ihb504/ihb504> ZDB-PUB-170131-5
- col22a1 (collagen, type XXII, alpha 1): (disrupted) col22a1<j131/j131>; y1Tg/y1Tg ZDB-PUB-090616-31; (disrupted) y1Tg + MO3-col22a1 ZDB-PUB-090616-31

Phenotype: caudal fin morphogenesis
The process in which the anatomical structures of the caudal fin are generated and organized. A caudal fin is an unpaired medial fin mounted at the caudal end of the fish, and is the main fin used for propulsion.
Identifier: GO:0035143
Parent terms: is a medial fin morphogenesis; part of caudal fin development
